Organism: Danio rerio
Source: Alliance of Genome Resources disease annotations
Evidence codes: IEA electronic annotation

Associated genes (1):
- tlr7 (toll-like receptor 7): implicated via orthology, IEA based on TLR7 (Hsa)

Disease: X-Linked immunodeficiency 74
A T cell deficiency characterized by severe respiratory insufficiency in response to infection with the COVID19 coronavirus and impaired signaling through the TLR7 pathway that has material basis in hemizygous mutation in the TLR7 gene on chromosome Xp22.2.
Identifier: DOID:0112063
Synonyms: COVID19-related immunodeficiency-74, X-linked; IMD74; Immunodeficiency 74; Immunodeficiency 74, COVID19-related; respiratory insufficiency due to SARS-CoV-2 viral infection; TLR7 deficiency
Parent terms: is a X-linked recessive disease; is a COVID-19; is a T cell deficiency
